moexipril pharmacodynamics pathway
Rattus norvegicus, Rat Genome Database Pathway Ontology annotations

The pathway of moexipril-target interaction and of the biochemical or physiological responses to drug. The drug is an ACE inhibitor used for the treatment of hypertension and congestive heart failure. Genetic variations can cause differences in the response of the organism to the drug.

Identifier: PW:0002165
Parent terms: is a ACE inhibitor pharmacodynamics pathway; is a moexipril drug pathway
Evidence codes: ISO sequence orthology

Genes annotated directly: ISO from SMPDB (4):
- Agtr1a (angiotensin II receptor, type 1a)
- Ace (angiotensin I converting enzyme)
- Ren (renin)
- Agt (angiotensinogen)
